Organism: Canis lupus familiaris
Source: Gene Ontology annotations
Aspect: molecular function
Evidence codes: IEA electronic annotation

Genes annotated directly: enables, IEA (5):
USP47, DDB1, CDC5L, CCT6A, MAP1S

GO term: WD40-repeat domain binding
Binding to a WD40 repeat domain of a protein. The WD40 repeat is a short structural motif of approximately 40 amino acids, often terminating in a tryptophan-aspartic acid (W-D) dipeptide. Several of these repeats are combined to form a type of protein domain called the WD domain.
Identifier: GO:0071987
Synonyms: beta-transducin repeat domain binding; WD domain binding
Parent terms: is a protein domain specific binding
